epithelial cell fate commitment
Rattus norvegicus, Gene Ontology annotations

The process in which the developmental fate of a cell becomes restricted such that it will develop into an epithelial cell.

Identifier: GO:0072148
Parent terms: is a cell fate commitment; part of epithelial cell differentiation
Child terms with annotated genes: pancreatic A cell fate commitment (2); type B pancreatic cell fate commitment (1); pancreatic PP cell fate commitment (2); Sertoli cell fate commitment (1); endothelial cell fate commitment (9)
Aspect: biological process
Evidence codes: ISO sequence orthology

Genes annotated directly (4):
- Arx (aristaless related homeobox): acts upstream of or within, ISO
- Chrd (chordin): involved in, ISO
- Fgfr3 (fibroblast growth factor receptor 3): acts upstream of or within, ISO
- Gata4 (GATA binding protein 4): acts upstream of or within, ISO

Further genes annotated to more specific terms (12):
- Nr2f2 (nuclear receptor subfamily 2, group F, member 2)
- Neurod1 (neuronal differentiation 1)
- Dll1 (delta like canonical Notch ligand 1)
- Rara (retinoic acid receptor, alpha)
- Rbpj (recombination signal binding protein for immunoglobulin kappa J region)
- Pdpn (podoplanin)
- Flvcr2 (FLVCR choline and putative heme transporter 2)
- Prox1 (prospero homeobox 1)
- Hoxa13 (homeo box A13)
- Sptbn4 (spectrin, beta, non-erythrocytic 4)
- Nkx2-2 (NK2 homeobox 2)
- Acvr1 (activin A receptor type 1)
